GO term: left/right axis specification
Species: Caenorhabditis elegans
Database: Gene Ontology annotations
Description: The establishment, maintenance and elaboration of the left/right axis. The left/right axis is defined by a line that runs orthogonal to both the anterior/posterior and dorsal/ventral axes. Each side is defined from the viewpoint of the organism rather of the observer (as per anatomical axes).
Identifier: GO:0070986
Synonyms: left-right axis specification
Parent terms: is a axis specification; part of left/right pattern formation
Aspect: biological process
Evidence codes: IGI genetic interaction; IMP mutant phenotype

Genes annotated directly (18):
- bar-1 (Beta-catenin/armadillo-related protein 1): involved in, IGI with hmp-2 PMID:20126385; IGI with hmp-2, wrm-1 PMID:20126385
- ced-1 (Cell death abnormality protein 1): involved in, IGI with mom-5 PMID:20126385
- ced-10 (Ras-related protein ced-10): involved in, IGI with mom-5 PMID:20126385; IMP PMID:20126385
- ced-12 (Cell death abnormality protein 12): involved in, IGI with ced-5 PMID:20126385
- ced-6 (Cell death protein 6): involved in, IGI with mom-5 PMID:20126385
- ced-7 (ABC transporter ced-7;ABC transporter domain-containing protein): involved in, IGI with mom-5 PMID:20126385
- dsh-2 (DiSHevelled related): involved in, IGI with mes-1, mig-5 PMID:12110172; IGI with src-1, mig-5 PMID:12110172
- egl-20 (Protein Wnt): involved in, IGI with mom-2 PMID:20126385
- gsk-3 (Glycogen synthase kinase-3): involved in, IMP PMID:20126385
- hmp-2 (Armadillo/beta-catenin-like repeat protein;Beta-catenin-like protein hmp-2): involved in, IGI with wrm-1 PMID:20126385; IGI with wrm-1, bar-1 PMID:20126385; IGI with bar-1 PMID:20126385
- mes-1 (Protein mes-1): involved in, IGI with mom-5, mom-2, dsh-2, mig-5 PMID:12110172
- mig-14 (Protein wntless homolog): involved in, IGI with mes-1 PMID:12110172; IGI with src-1 PMID:12110172
- mig-5 (Segment polarity protein dishevelled homolog mig-5): involved in, IGI with mes-1, dsh-2 PMID:12110172; IGI with src-1, dsh-2 PMID:12110172
- mom-1 (Protein-serine O-palmitoleoyltransferase porcupine): involved in, IGI with mes-1 PMID:12110172; IGI with src-1 PMID:12110172
- mom-2 (Protein mom-2): involved in, IGI with mes-1 PMID:12110172; IGI with src-1 PMID:12110172; IGI with egl-20 PMID:20126385; IMP PMID:20126385
- mom-5 (Protein mom-5): involved in, IGI with mes-1 PMID:12110172; IGI with src-1 PMID:12110172; IGI with ced-5 PMID:20126385; IGI with ced-6 PMID:20126385; 4 more
- src-1 (Tyrosine protein-kinase src-1): involved in, IGI with mom-5, mom-2, dsh-2, mig-5 PMID:12110172
- wrm-1 (Armadillo repeat-containing protein wrm-1): involved in, IGI with hmp-2 PMID:20126385; IGI with hmp-2, bar-1 PMID:20126385; IMP PMID:20126385
